# regulation of mitotic cell cycle phase transition (GO:1901990)

Organism: Drosophila melanogaster
Source: FlyEnrichr library GO Biological Process GeneRIF
Set type: genes linked to the term through PubMed papers that mention both

Genes (10):
CycA, Cks30A, Dcr-1, dap, stg, N, foxo, ban, p115, Cdk1
